Organism: Homo sapiens
Source: Harmonizome dataset DisGeNET Gene-Disease Associations
Set type: disease
Association: gene-disease associations curated from genetic association studies
Measurement: genetic association by data aggregation from genome-wide association and other genetic association studies

Genes (23):
ACTB ALDOC CD44 CD9 CHP1 CX3CL1 CX3CR1 GJA1 GJB6 IL16 IRF7 KMO MIF MT3 NRSN1 OCA2 PARG PARP1 PENK RAB5A S100B TMED2 TPPP

Gene list: Borna Disease
A viral infectious disease that results_in infection, which affects dopaminergic neurotransmission located_in central nervous system, has_material_basis_in Borna disease virus, which is transmitted_by contact with infected oronasal secretions. The infection has_symptom mood disturbances, has_symptom behaviour disturbances, has_symptom cognitive disturbances, has_symptom neurologic disturbances, and has_symptom movement impairment. (Human Disease Ontology, DOID_5154)
Link: https://www.disgenet.org/browser/0/1/0/C0006023
